Organism: Homo sapiens
Source: ChEA3, GTEx co-expression library
Content: the 300 genes whose expression follows the factor's most closely across GTEx samples

Co-expressed genes (300):
CHAT, SLC18A3, CORT, ENTPD3, DLX6, PPP1R1B, GPR88, SYNDIG1L, DRD1, GNG7, RGS9, CNMD, KCNH4, ANO3, PCP4, INSYN2A, PDE1B, HPCA, TUNAR, RASD2, OBSCN-AS1, FAM237A, GAD2, OTOF, SP9,
MUC7, LINC01551, PTPN5, MC4R, CACNG4, CYP46A1, ARPP19, B3GALT5-AS1, HS3ST5, TMBIM7P, FDCSP, MEPE, PDE10A, LMF1, RGS14, ARPP21, SIX3-AS1, NSG2, KCTD17, LRTM2, TAC1, ZG16B, GNAL, LINC02249, LINC00463,
DGKB, GRM3, DACT2, LRRC10B, CCL28, PPP3CA, DCTN1-AS1, SIX3, DIPK1C, SLC5A7, JAKMIP1, GPR6, PANX3, NMBR, SPEF1, TMEM158, LINC02299, SLC25A23, LRRC7, HTR1D, LINC01951, ST8SIA3, SLITRK6, ANKRD34B, SLC32A1,
GLYATL2, GBX2, YJEFN3, ODAM, SCN4B, LINC02525, FAM171A1, RIC8B, PLPPR1, SLPI, LINC00290, GPR158-AS1, NGEF, DRD2, HTR6, SOX1-OT, OPALIN, WWC1, LINC02304, CRISP3, HTR2C, HRH3, GABRA4, TCN1, SOWAHA,
PDE7B, CTXN1, BCR, SYNPR, LGI1, ACSL3, LAMP5, DRC11, LINC01616, GPC5, NCDN, C6orf141, GPRC5B, SOX9, LINC01792, CAMKV, WFDC2, ETNPPL, PSD2, ASCL3, RAB40B, ASIC1, GAD1, RGS20, AQP4,
CFAP20DC-AS1, SLC24A2, PROM1, RESP18, NECAB2, HSPBP1, ATP2B1, ADORA2A, FUT2, STRIP2, MAPK1, LIN28B-AS1, CACNA1E, AMBN, WNT8A, RPRML, PPP2R2B, CXXC4-AS1, KIRREL3, OMG, MEGF10, HCN2, CCDC160, FBXL16, CTTNBP2,
SLC1A2, SLC35D3, GNAO1, LINC01250, MZT1, PCDH10, GPR149, C1QTNF4, MIR9-1HG, KCNIP1, SLC6A1, NTRK2, CGREF1, SOX2, TMEFF1, PHLPP1, SLC15A2, TPD52L1, ADISSP, KHDC1L, LRRTM1, TSPAN7, KLHL2, AMER2, SHISA7,
CHRM4, PCP4L1, ANKS1B, ALDH7A1, ARF3, SPOCK3, BPIFB2, KCNF1, UBL3, PLCB1, LRRN1, BAIAP2-DT, KCNJ10, POU3F4, AKAP5, CDH8, LINC00348, FAM171B, PENK, OBI1-AS1, PIANP, GRID1, DEFB1, SNN, SMIM45,
LMTK3, EXOC1L, ABI2, TTYH1, EYA1, SCD5, NORAD, CPE, CENPVL1, C6orf58, DYNLL2, ZMAT4, FOXG1, LGI3, GPR52, CERCAM, GABRA2, PDE6B, RAP1GAP, LINC02072, NTM-AS1, LYZ, SIK3, LHFPL3, GPR85,
LIX1, CPLX1, ARNT2, QDPR, TRPC3, ANKRD63, DCX, DLGAP1-AS5, TMEM235, KCNAB1, SCAMP1, ATP9A, GRIK4, NTSR2, BEX4, THRA, ACTR3B, LINC02282, HDAC11, PRMT8, SH2D5, NETO2, LINC01122, ATP1A2, DISP3,
PIP, CLCN3, STK39, CSRNP3, LINC00397, KCNA4, POU3F2, MMD2, SYT11, YWHAE, GPR143, CABLES1, METRN, MEIS2, C4orf50, KIAA0930, GPR139, DLG1, PPP2R2C, PLPPR4, SYT5, MIR9-2HG, KRT7, MLC1, GRIN2B,
MAPK4, LYPD1, NR2E1, DENND11, CNNM1, KCTD1, HTR3A, TRIM2, CSPG5, ACBD7, MUC5B, STON2, KHDRBS2, GABRG1, FBXL12, LINC01608, ERBB4, FKBP1B, VSTM2A, ROBO2, LRRC26, IMPG1, NDRG2, SNX32, BAALC

Transcription factor: LHX8 (LIM homeobox 8)
